Gene list: Lymphoproliferative Syndrome
Species: Homo sapiens
Database: Harmonizome dataset DisGeNET Gene-Disease Associations
Link: https://www.disgenet.org/browser/0/1/0/C1845076
Set type: disease
Association: gene-disease associations curated from genetic association studies
Measurement: genetic association by data aggregation from genome-wide association and other genetic association studies

Genes (18):
IL18, CD47, APCS, MAGT1, CD70, IAPP, CD27, ITK, TNF, DPEP1, ALPP, XIAP, SH2D1A, ACAD8, NOD2, ALPI, NPC1, APOE
